ZNF251 (zinc finger protein 251)
Homo sapiens, ChEA3 tissue library, lymphatic

Content: genes co-expressed with the factor in samples of this tissue

Co-expressed genes (300):
DDX51, PAN2, MAPK8IP3, FADS3, STAT6, AKAP8, RUSF1, FCRL2, NPIPA1, ADGRB1, DHX38, PRAMENP, ZNF513, HNRNPDL, PTOV1, AHSA2P, TBC1D9B, ZMIZ2, DUSP22, GIGYF1, YBX2, IKBKB, PRPF3, CNR1, RANBP10,
RALGPS2, ASH2LP1, LL0XNC01-240C2.1, SIN3B, LRIT3, PARP6, OR13A1, C19orf18, SMIM14, PABPN1, FAM81A, WNT3, CLASRP, DHTKD1, FCRL3, AC068134.10, INPPL1, TLR10, RP11-876N24.1, ATP13A1, ZNF595, BTK, TRAF4, SH3GLB2, CTD-2547E10.5,
KCNK9, ATP2A3, SNAPC4, PSD2, SRSF6, TMEM255A, MAJIN, RUFY1, OR1H1P, RP11-421K23.1, SCX, ACAD11, CLK2, PKD1P6, ZNF239, CARMIL2, TTLL3, MAP3K10, IGLVI-56, CMTR1, SMYD5, ALOX5, SEPTIN9, RNF220, AK4P3,
PRPF39, RBBP6, CD79B, AC006449.1, AC006449.2, IFT27, FIZ1, CCDC154, KCNG2, MT-CO1, AKAP8L, SNRNP70, DASS-397D15.4, IGHV4-34, INO80E, NPBWR2, FRS3, RP11-119H12.4, RP11-2C24.9, PHYHD1, ACIN1, OPRL1, ZNF603P, GPHA2, LUC7L,
ZMAT1, GDPD3, ZNF76, OR7E22P, SEL1L3, IGLV3-19, ZNF117, PDCD7, CD79A, SRRT, TCF3, CAPN14, LZTR1, HMG20B, BAP1, ZNF202, UBE2O, GRIPAP1, RP11-231C14.4, DKKL1, CDK11A, VAV2, FCRLA, SMARCD1, RP11-1134I14.6,
B3GAT1, AC004985.12, PRR22, PHEX, TBC1D3L, HDAC6, RGS2, KMT2B, PPP1R12C, RP11-368J21.4, RGS12, RP11-34P13.16, RBM6, CARS2, LINC03043, SETD1A, ZSCAN29, SBF1, ZSCAN18, ARRDC2, ZNF266, PI4KAP1, TAF1C, CDK5RAP3, NCF1B,
MYO18A, PLEKHG2, ENTR1, RGL2, AK4P4, DCLK2, HPS4, ZNF517, IGLVVI-22-1, RP11-379K17.5, PPP1R17, SNX29P1, BNIP3P2, ZNF692, ZNF135, UPF3A, ZNF653, DCAF15, CYB561A3, ATL1, BANK1, INF2, TRA2A, ZNF532, CDK11B,
IGLV10-67, NPIPB11, MRPS25, GM2A, FBRS, SFSWAP, CCDC61, ICOSLG, U2AF2, ZACN, IGLV11-55, TFEB, OR7E154P, GPCPD1, HPCAL1, QSOX2, SCAMP5, ULK3, OSGEP, RP11-677M14.5, ZBTB48, RPL34P17, ST6GAL1, CD22, CERS4,
AC026954.6, BCRP4, SH2B1, GPRASP1, UBQLNL, TLE5, PMS2CL, PLXNA3, HDAC10, LOC100421166, PJVK, EBF4, LRRIQ4, PCMTD2, LDLRAD2, TRIM74, PILRB, IDUA, GSDMB, FCGR2B, TUBGCP6, PPM1J, RP11-561C5.7, MARK3, CTD-2509G16.3,
CTA-150C2.20, ATP6V1G1P2, MS4A1, MEN1, DERL3, NPM1P25, FCMR, STRCP1, RP11-972P1.8, LL22NC03-80A10.11, TSNAXIP1, SNX29P2, SUMO2P19, RXRB, POLM, ZCWPW1, TTC24, PABPC1P7, RABEP2, AKAP17A, CCDC9, CHDH, MT-ND1, VANGL2, ANAPC2,
WNT10A, WASH2P, CDC16, ARHGAP44, RPL39P36, TEX22, CCNL2, FBRSL1, FCRL5, KLHL14, ADM2, CACNA1F, HHAT, HLA-DOB, ABCA6, RUBCNL, PLCG1, E2F5, EGFL8, KLF8, TAFAZZIN, FCRL1, BNIP3P15, LTO1, SIDT1,
ZDHHC7, DTX1, HNRNPH1, FAM76B, CBLN3, ANXA6, ANKS6, INPP5E, OR52N4, GTSF1L, GLI4, VTI1BP2, PLEKHA2, LRRC14B, ADD1, ACTR5, AGER, CPSF4, H2BW2, AC087350.1, DCAF8, LRSAM1, PABPC1L, GMEB2, KCNA5
